Organism: Homo sapiens
Source: HGNC gene groups

Members (10):
- COL28A1 (collagen type XXVIII alpha 1 chain)
- COL6A6 (collagen type VI alpha 6 chain)
- COL6A5 (collagen type VI alpha 5 chain)
- COL6A2 (collagen type VI alpha 2 chain)
- COL6A3 (collagen type VI alpha 3 chain)
- COL6A1 (collagen type VI alpha 1 chain)
- COL26A1 (collagen type XXVI alpha 1 chain)
- COL6A4P1 (collagen type VI alpha 4 pseudogene 1)
- COL7A1 (collagen type VII alpha 1 chain)
- COL6A4P2 (collagen type VI alpha 4 pseudogene 2)

Further genes annotated to more specific terms (36):
COL10A1 COL11A1 COL11A2 COL12A1 COL13A1 COL14A1 COL15A1 COL16A1 COL17A1 COL18A1 COL19A1 COL1A1 COL1A2 COL20A1 COL21A1 COL22A1 COL23A1 COL24A1 COL25A1 COL27A1 COL2A1 COL3A1 COL4A1 COL4A2 COL4A3
COL4A4 COL4A5 COL4A6 COL5A1 COL5A2 COL5A3 COL8A1 COL8A2 COL9A1 COL9A2 COL9A3

Gene group: Collagens (COL)
Protein which contains one or more collagen-like domain. Collagen is a fibrous protein found in vertebrates, the major element of skin, bone, tendon, cartilage, blood vessels and teeth. It forms insoluble fibres of high tensile strength and which contains the unusual amino acids hyroxyproline and hydroxylysine. It is rich in glycine but lacks cysteine and tryptophan, and has an unusually regular amino-acid domain. References: PMID:21421911.
Identifier: HGNC group 490
Child terms with annotated genes: Fibrillar collagens (COL) (11); Fibril associated collagens with interrupted triple helices (COL) (10); Network forming collagens (COL) (9); Transmembrane collagens (COL) (4); Multiplexin collagens (COL) (2)
